Organism: Homo sapiens
Source: Harmonizome dataset GeneRIF Biological Term Annotations
Set type: biological term
Association: gene-biological term associations from literature-supported statements describing functions of genes
Measurement: association by literature curation

Genes (31):
ZAN, RHCE, AHR, HERC5, APOE, CDKN2A, MIR221, MT-ND3, H3C15, PSEN1, CDK6, NASP, ADRB1, MTHFR, AMACR, TP53, WT1, S100A9, TERT, NR0B1, MTOR, LCN2, MIR222, POLG, KMT2A,
SNAP25, CSPG4, GATA2, RARRES2, ADAM17, PTPRZ1

Gene set: evolving
